microRNA set: embryonic axis specification (GO:0000578)
Species: Mus musculus
Database: miEAA, GO Annotations indirect mature

microRNAs (29):
mmu-miR-669j, mmu-miR-369-3p, mmu-miR-98-5p, mmu-miR-669f-3p, mmu-miR-374b-5p, mmu-miR-669h-3p, mmu-miR-673-5p, mmu-miR-203-5p, mmu-miR-669k-3p, mmu-miR-344e-3p, mmu-miR-680, mmu-miR-9-5p, mmu-miR-188-3p, mmu-miR-344d-3p, mmu-miR-675-3p, mmu-miR-148a-3p, mmu-miR-669i, mmu-miR-758-3p, mmu-miR-434-3p, mmu-miR-185-5p, mmu-miR-324-3p, mmu-miR-690, mmu-miR-511-3p, mmu-miR-19b-3p, mmu-miR-146a-5p,
mmu-miR-448-3p, mmu-miR-410-3p, mmu-miR-134-5p, mmu-miR-200a-3p
